cGMP binding
Xenopus laevis, Gene Ontology annotations

Binding to cGMP, the nucleotide cyclic GMP (guanosine 3',5'-cyclophosphate).

Identifier: GO:0030553
Synonyms: 3',5' cGMP binding; 3',5'-cGMP binding; cyclic GMP binding
Parent terms: is a cyclic nucleotide binding; is a guanyl ribonucleotide binding; is a anion binding
Aspect: molecular function
Evidence codes: IEA electronic annotation

Genes annotated directly (3):
- pde6g.S (phosphodiesterase 6G S homeolog): enables, IEA
- pde6h.L (phosphodiesterase 6H L homeolog): enables, IEA
- pde6h.S (phosphodiesterase 6H S homeolog): enables, IEA
